Relations of Homo sapiens ZNF804B in MSigDB transcription factor motif sets, through Pathway Commons

ZNF804B has its expression controlled by SP1; ZBTB14.